Set: T30-Blood-Rna Female 1W
Species: Rattus norvegicus
Database: Enrichr library MoTrPAC 2023
Set type: genes responding to endurance training in rat tissues
Resource: https://motrpac-data.org/

Down-regulated or lower (25):
- Gsta5 (glutathione S-transferase alpha 5)
- St7 (suppression of tumorigenicity 7)
- Ces2 (carboxylesterase 2)
- Cfi (complement factor I)
- Cps1 (carbamoyl-phosphate synthase 1)
- Rarres2 (retinoic acid receptor responder 2)
- Baat (bile acid CoA:amino acid N-acyltransferase)
- Pcyt1b (phosphate cytidylyltransferase 1B, choline)
- Hes7 (hes family bHLH transcription factor 7)
- Hpn (hepsin)
- Ctnna2 (catenin alpha 2)
- Tspan7 (tetraspanin 7)
- Hamp (hepcidin antimicrobial peptide)
- Echs1 (enoyl-CoA hydratase, short chain 1)
- Etnk2 (ethanolamine kinase 2)
- Itih1 (inter-alpha trypsin inhibitor, heavy chain 1)
- Tmt1b (thiol methyltransferase 1B)
- AABR07024303.1
- Cyp2c6-ps2 (cytochrome P450, family 2, subfamily C, polypeptide 6, pseudogene 2)
- Tmprss6 (transmembrane serine protease 6)
- Itih2 (inter-alpha-trypsin inhibitor heavy chain 2)
- Ngp (neutrophilic granule protein)
- Mb (myoglobin)
- Gp5 (glycoprotein V (platelet))
- Acsm5 (acyl-CoA synthetase medium-chain family member 5)
